Organism: Homo sapiens
Source: miEAA, miRTarBase mature

microRNAs (19):
- hsa-miR-6787-3p
- hsa-miR-4252
- hsa-miR-6890-3p
- hsa-miR-1207-5p
- hsa-miR-125b-1-3p
- hsa-miR-1281
- hsa-miR-4999-3p
- hsa-miR-1247-3p
- hsa-miR-6736-3p
- hsa-miR-4485-5p
- hsa-miR-1304-3p
- hsa-miR-7150
- hsa-miR-614
- hsa-miR-2276-3p
- hsa-miR-4736
- hsa-miR-6778-3p
- hsa-miR-3926
- hsa-miR-6807-5p
- hsa-miR-4763-3p

microRNA set: CDNF
